Set: BIOCARTA_BCELLSURVIVAL_PATHWAY
Species: Homo sapiens
Database: MSigDB 2026.2.Hs, BioCarta pathways
Description: B Cell Survival Pathway. Physical interactions between intergrin alpha4beta1 heterodimer expressed on B cells and counter receptors on stroma cells are key mediators of the survival of normal and malignant B cells. Recent data indicate that integrin stimulation increases FBI-1, XIAP, surviving, and CCT4 expression but inhibits Requiem, c-Fos, and caspase 3 and 7 induction.

Members (15):
- MTOR (mechanistic target of rapamycin kinase)
- PIK3R1 (phosphoinositide-3-kinase regulatory subunit 1)
- CCT4 (chaperonin containing TCP1 subunit 4)
- PIK3CG (phosphatidylinositol-4,5-bisphosphate 3-kinase catalytic subunit gamma)
- BIRC5 (baculoviral IAP repeat containing 5)
- FOS (Fos proto-oncogene, AP-1 transcription factor subunit)
- AKT1 (AKT serine/threonine kinase 1)
- PIK3CA (phosphatidylinositol-4,5-bisphosphate 3-kinase catalytic subunit alpha)
- XIAP (X-linked inhibitor of apoptosis)
- ITGB1 (integrin subunit beta 1)
- CASP3 (caspase 3)
- JUND (JunD proto-oncogene, AP-1 transcription factor subunit)
- ZBTB7A (zinc finger and BTB domain containing 7A)
- DPF2 (double PHD fingers 2)
- CASP7 (caspase 7)
